GO term: cell adhesion molecule binding
Species: Danio rerio
Database: Gene Ontology annotations
Description: Binding to a cell adhesion molecule.
Identifier: GO:0050839
Synonyms: CAM binding
Parent terms: is a protein binding
Child terms with annotated genes: integrin binding (32); cadherin binding (28); cell adhesion mediator activity (37)
Aspect: molecular function
Evidence codes: IBA biological aspect of ancestor

Genes annotated directly: enables, IBA (25):
- postnb (periostin, osteoblast specific factor b)
- pcdh20l (protocadherin 20-like)
- postna (periostin, osteoblast specific factor a)
- pcdh12 (protocadherin 12)
- pcdh7b (protocadherin 7b)
- pcdh18a (protocadherin 18a)
- pcdh18b (protocadherin 18b)
- msnb (moesin b)
- pcdh7a (protocadherin 7a)
- cdhr1a (cadherin related family member 1a)
- kirrel1b (kirre like nephrin family adhesion molecule 1b)
- kirrel2 (kirre like nephrin family adhesion molecule 2)
- tjp3 (tight junction protein 3)
- pcdh8.2 (protocadherin 8, tandem duplication 2)
- pcdh2a1 (protocadherin 2 alpha 1)
- kirrel3b (kirre like nephrin family adhesion molecule 3b)
- si:ch73-233f7.1 (si:ch73-233f7.1)
- tjp2a (tight junction protein 2a (zona occludens 2))
- pcdh1b (protocadherin 1b)
- cxadr (CXADR cell adhesion molecule)
- pcdh2a9 (protocadherin 2 alpha 9)
- adam8b (ADAM metallopeptidase domain 8b)
- pcdh19 (protocadherin 19)
- pcdh20 (protocadherin 20)
- msna (moesin a)

Further genes annotated to more specific terms (94):
adam15, arvcfa, bsg, ccn1, ccn1l2, cd9a, cdh1, cdh12a, cdh12b, cdh15, cdh2, cdh24a, cdh24b, cdh26.1, cdh28, cdh5, cdh7a, cdh8, cdhr5-rs, cdhr5a, cdhr5b, cldn19, cldn28, clstn1, clstn2a,
clstn2b, clstn3, cntn1a, cntn3a.1, cntn3a.2, cntn3b, ctnna1, ctnna2, ctnnal1, ctnnb1, ctnnd1, dscamb, dscaml1, egfl6, fermt1, fermt2, fermt3a, fermt3b, fgf1a, fn1a, gpnmb, icam3, itgb1a, itgb2, itgb5,
itgb6, izumo1, jam3b, jupa, jupb, l1camb, lama5, lamb1b, lrrc4.1, lrrc4.2, lrrc4ba, lrrc4bb, lrrc4cb, nectin1a, nectin1b, nectin3b, nectin4b, ninj1, ninj2, nisch, npnta, pkp1b, pkp2, pkp3b, ptprb,
robo3, robo4, rpsa, sc:d0202, sc:d189, sdk1b, sema7a, si:ch211-149e23.4, si:ch211-214p13.3, si:ch211-215c18.3, si:ch211-222f23.6, si:ch211-66e2.5, si:ch211-74m13.1, thy1, tnn, vcam1a, vcam1b, vtnb, zgc:113337
